JAK3 (Janus kinase 3)
Homo sapiens, KEA3, Cheng.PPI library

Content: binding partners compiled by Cheng and colleagues

Interacting proteins (41):
ALK, APOA1, CD247, CD3E, CD40, CD81, CDK1, CXCR4, ERBB3, FES, GTF2B, IKBKG, IL2RB, IL2RG, IL4R, IL7R, INPP5D, IRS1, IRS2, JAK1, JAK2, KHDRBS1, LCK, MYO18A, PIK3R1,
PRMT5, PTK2B, PTPN2, PTPN6, PTPRC, SH2B2, SHB, SOCS1, SOCS3, STAM, STAM2, STAT3, STAT5A, STAT5B, UHRF2, VIL1
